Transcription factor: FOXD3 (forkhead box D3)
Species: Homo sapiens
Database: ChEA3 tissue library, osteoblast
Content: genes co-expressed with the factor in samples of this tissue

Co-expressed genes (300):
MNX1, POU4F1, ACTC1, WT1, MYL2, TAC3, L1CAM, RP6-24A23.6, UTS2R, HOXB6, MYL1, MYMK, VGLL2, IRS4, MYOD1, SHD, CYP4F32P, LA16C-349E11.1, AC006548.26, AC073464.11, AP000362.1, CASP1P1, CH17-60O17.1, CH17-60O17.4, CTD-2272G21.1,
CTD-2526L21.2, CTD-2587H24.4, CTD-2651B20.2, DUX4L10, DUX4L11, DUX4L14, DUX4L15, ENSAP3, FAM8A3P, FGFR1OP2P1, GAGE12C, GAGE12D, GKN3P, HBZ, HMGB1P29, IGHV3-42, IGHV3-79, IGLV3-29, IGLV7-46, KRTAP8-2P, MGAT2P1, MRPL50P1, MTCO2P4, MYCLP2, NCOR1P3,
OR8S21P, PPP1R26P3, PPP1R2P5, RP1-66C13.4, RP11-1149M3.2, RP11-130N24.2, RP11-16F15.4, RP11-179A10.3, RP11-197B12.1, RP11-294C11.11, RP11-294C11.3, RP11-300I6.5, RP11-366M4.14, RP11-408E5.4, RP11-432M8.19, RP11-544M22.3, RP11-636N17.1, RP11-983G14.2, RP4-607J2.1, RPL7P3, RPP40P2, SSR1P2, TRBV12-2, TRIM43CP, TRIM51BP,
UGT1A5, UNCX, USP17L12, USP17L21, VDAC1P12, VN1R91P, MAGEB2, GATA5, RP1-302G2.5, MYF5, OR10R3P, HOXB5, CHRND, MEPE, HOXB8, GPR179, PAX7, RAPSN, KCNH2, F13A1, TNNI1, NGFR, C6orf15, RP11-320N7.1, BEND4,
ELAVL2, CAMKV, AC006022.4, AF238380.8, FAM166AP1, FGF4, FIGLA, IL6RP1, MS4A13, OR7E83P, RP11-230C9.1, RP5-1100H13.3, RP5-831C21.1, SPIC, TRIM49D1, YY1P1, NCAPGP2, DUSP9, SBK2, XAGE1A, MYH7, ASB5, BECN2, UTF1, MSTN,
LBX1, WNT3A, NPY5R, MYBPC1, GABRA3, PRRT4, PRAME, BPIFA1, NKX2-1, SOX8, CIR1P2, ALPK3, FNDC5, SMYD1, MYOG, CDH15, ACTA1, ADGRA1, PAGE2, LHX6, MAGEB6, CHRNA1, OR2W3, NOP56P2, CDX2,
AVPR2, MYL11, HOXB9, KCNQ2, CKM, EPHA7, FLT4, KLHL41, XIRP2, HS3ST5, TNNT2, SFRP5, SGCA, HOXB3, TNFRSF13C, FITM1, MMP9, CAV3, SOX21, NKX2-4, MYO18B, CT45A10, NES, RP11-775A1.2, GZMB,
PRR35, KLK8, RP11-723C11.2, SP9, SAGE1, DUSP13B, CBFA2T3, TNNC1, NNAT, NRAP, IGFBPL1, DUX4L13, GH2, IGHVII-65-1, HMX1, MYBPH, AMH, MB, MAPK15, TCF15, ELMOD1, ARPP21, MGAT5B, PITX3, GALNT13,
GATA4, JPH1, ACTB, MAGEA2, PAGE5, KLHL40, MAGEA1, CHRNG, BMP7, MYO3A, FGFR4, TP73, GATM, RASGRF1, HOOK1, NKX3-2, EN2, MEGF10, FXYD6, MAGEA4, OLIG2, TRIM58, VASH2, ARHGAP4, PRF1,
TRGV2, FAM163B, ILF3, MUSK, AC079987.2, RP13-26D14.2, LTK, GABRQ, MYF6, RBFOX1, DLL1, LAD1, CHRNA4, TRIM55, RP11-551L14.8, DOK7, MPO, MYCL, LYPD6, TBX20, SFTA3, TNNT3, VSIG2, PRDM13, LRRC17,
HOXB4, KCNJ4, HAND1, FOLR1, RP1-85D24.1, CHRNB1, NKAIN4, CA2, QRFPR, MATK, COX6A2, MEIOB, LIN28B, LHX1, NKX1-2, GPC2, VAMP8, GNAZ, GBX1, SMPX, TMEM229A, ARHGAP40, IGKV1OR-2, PRPH, RP11-415I12.2,
ST8SIA4, TIE1, BHLHE23, CARD18, GRPEL2P3, IGHV7-81, IGLC3, NUP210P1, OR2AT2P, OR7E163P, RP11-169D4.4, RP11-273P3.1, RP11-63E5.1, RPL23AP28, ADM5, CRPP1, RP11-641A6.8, SCGB1C1, TRDV2, FRMPD1, WNK2, OR2T8, CTD-2318O12.1, YBX2, PDX1
